increased circulating interleukin-23 level
Mus musculus, Mouse Genome Informatics, Mammalian Phenotype annotations of single-gene genotypes

increase in the amount in the blood of a heterodimeric cytokine that plays a role in innate and adaptive immune responses; it is produced by dendritic cells, macrophages and a variety of other immune cells

Identifier: MP:0008620
Synonyms: increased circulating IL-23 level; increased circulating IL23 level
Parent terms: is a abnormal circulating interleukin-23 level; is a increased circulating interleukin level

Genes whose perturbation gives this phenotype (1):
- Clec4a2 (C-type lectin domain family 4, member a2): Clec4a2<tm1Yiw>/Clec4a2<tm1Yiw> PMID:18204462
